# apoptotic process involved in heart morphogenesis

Organism: Homo sapiens
Source: miEAA, miRPathDB GO Biological process mature

microRNAs (2):
hsa-miR-324-5p, hsa-miR-378a-3p
